# PD081662

Organism: Homo sapiens
Source: Probes & Drugs

Targets (4):
- TTK (TTK protein kinase): biochemical pActivity 8.82
- AURKB (aurora kinase B): biochemical pActivity 5.92
- INCENP (inner centromere protein): biochemical pActivity 5.92
- CYP3A4 (cytochrome P450 family 3 subfamily A member 4): biochemical pActivity 5.89
